Set: Regular Astigmatism - Corneal
Species: Homo sapiens
Database: Harmonizome dataset DisGeNET Gene-Disease Associations
Link: https://www.disgenet.org/browser/0/1/0/C0339682
Set type: disease
Association: gene-disease associations curated from genetic association studies
Measurement: genetic association by data aggregation from genome-wide association and other genetic association studies

Genes (32):
ACP2, ADAMTS8, ART1, ATR, BCS1L, C1QL1, CCL1, CLDN7, CRH, DNAH5, DOCK9, ETV5, FLI1, FMNL2, HERC2, LRRC23, MATN3, MED13L, NPLOC4, OCA2, PDGFRA, PITX2, SLC25A1, SMAD3, SPSB2,
TIPE3, TSPAN10, TWIST1, VAV2, VAX2, ZC3H11B, ZNF469
